testicular lymphoma
Homo sapiens, Harmonizome dataset DISEASES Text-mining Gene-Disease Association Evidence Scores

Set type: disease
Association: gene-disease associations from automated text-mining of biomedical literature
Measurement: association by text-mining

Genes (27):
BCL6, CTAG2, POLK, BCL2, MAGEA1, FOXP1, DAP, BCL10, RARB, AFP, MALT1, NCAM1, CDKN2B, ABCC1, PTPRC, MYB, MIB1, RASSF1, SMUG1, PDGFB, ABCG2, MYCN, CD79A, GSTP1, TP53,
B3GAT1, PTHLH
